lncRNA-BCAT1
Homo sapiens, LncTarD

Negatively regulated targets (4):
- CCND1 (cyclin D1): Colorectal cancer, cell growth(-);cell invasion(-);WNT/beta-catenin signaling pathway(-); PMID 28416735
- MMP2 (matrix metallopeptidase 2): Colorectal cancer, cell growth(-);cell invasion(-);WNT/beta-catenin signaling pathway(-); PMID 28416735
- MYC (MYC proto-oncogene, bHLH transcription factor): Colorectal cancer, cell growth(-);cell invasion(-);WNT/beta-catenin signaling pathway(-); PMID 28416735
- CTNNB1 (catenin beta 1): Colorectal cancer, cell growth(-);cell invasion(-);WNT/beta-catenin signaling pathway(-); PMID 28416735
